RXRB (retinoid X receptor beta) (part 2 of 4)
Homo sapiens, UniBind robust binding sites

Method: ChIP-seq peaks with a well-placed motif match, within 1000 bases of a transcription start site; from most of the collection's experiments

Genes with a site, most supported first, continued:
ENSG00000230300, ENSG00000234535, AL139081.1, AL139383.1, ENSG00000288767, RFC3, AL161891.1, NBEA, SPART-AS1, SPART, SMAD9, ALG5, EXOSC8, NHLRC3, COG6, ENSG00000215483, RLIMP1, SLC25A15, ELF1, WBP4, KBTBD7, NAA16, RGCC, ENSG00000288600, LOC105370174,
DNAJC15, ENSG00000226519, SMIM2-AS1, ENSG00000230731, ENSG00000237361, ENSG00000280357, NUFIP1, GPALPP1, SNORA31B, TPT1, ENSG00000170919, ENSG00000229303, LCP1, AL359880.1, ESD, LINC00562, SUCLA2, SUCLA2-AS1, ITM2B, RB1, RCBTB2, AL157813.1, ENSG00000289900, LINC00462, FNDC3A,
MLNR, CDADC1, ENSG00000288743, CAB39L, SETDB2, PHF11, EBPL, INTS6, INTS6-AS1, ENSG00000229906, WDFY2, ATP7B, ALG11, UTP14C, NEK5, LOC101929657, NEK3, VPS36, ENSG00000290856, DIAPH3, TDRD3, LINC00355, PCDH9, BORA, MZT1,
AL353660.1, AL139230.1, UCHL3, ENSG00000261553, LMO7, RPL7P44, ENSG00000228002, CLN5, ENSG00000283208, FBXL3, MYCBP2-AS1, LOC780529, OBI1, RBM26, RBM26-AS1, LINC01038, SPRY2, TGDS, CLDN10-AS1, DZIP1, DNAJC3, DNAJC3-DT, UGGT2, MBNL2, IPO5,
STK24, ENSG00000224418, ENSG00000260992, UBAC2, UBAC2-AS1, GPR18, ENSG00000285448, ENSG00000280734, TM9SF2, ENSG00000203441, CLYBL, AL137139.2, PCCA, ENSG00000274605, TMTC4, TEX30, BIVM, ERCC5, ABHD13, LIG4, ENSG00000236053, RAB20, NAXD, NAXD-AS1, CARS2,
ING1, PRECSIT, ARHGEF7, ARHGEF7-AS2, AL353704.1, ATP11A, ENSG00000274922, MCF2L, ENSG00000235280, ENSG00000289354, AL356740.3, F7, F10, PROZ, LAMP1, GRTP1, CDC16, UPF3A, CHAMP1, AL589743.4, NBEAP5, ENSG00000238344, CCNB1IP1, OSGEP, APEX1,
PIP4P1, PNP, ENSG00000259060, ANG, RNASE4, ENSG00000136315, RNASE2, METTL17, LOC101929718, NDRG2, AL161668.4, MIR6717, RNASE8, ARHGEF40, ZNF219, TMEM253, CHD8, AL161747.2, TRAV41, ENSG00000211829, ABHD4, AC243965.2, OR6J1, OXA1L, OXA1L-DT,
MRPL52, MMP14, LRP10, HAUS4, MIR4707, AJUBA, PSMB5, CDH24, LOC105370705, CIROP, HOMEZ, BCL2L2, BCL2L2-PABPN1, PABPN1, THTPA, AP1G2, DHRS2, ENSG00000258887, DHRS4L2, CARMIL3, NRL, DCAF11, FITM1, RNF31, PSME2,
ENSG00000259529, IRF9, TM9SF1, ENSG00000288820, GMPR2, NEDD8, NEDD8-MDP1, TINF2, ENSG00000289979, DHRS1, NOP9, CIDEB, LTB4R2, SDR39U1, ENSG00000258744, STXBP6, SCFD1, COCH-AS1, HEATR5A, HEATR5A-DT, NUBPL, ENSG00000257155, ENSG00000258474, ARHGAP5, ENSG00000258655,
EGLN3, SNX6, BAZ1A, BAZ1A-AS1, SRP54, ENSG00000151327, RPL23AP70, SEPTIN7P1, NFKBIA, MBIP, AL132857.1, NKX2-1, ENSG00000257520, SLC25A21, SLC25A21-AS1, AL121790.2, TTC6, LOC100422334, SEC23A, SEC23A-AS1, ENSG00000258671, MIA2, MIA2-AS1, FBXO33, LOC105370460,
KLHL28, TOGARAM1, FKBP3, FANCM, MIS18BP1, ENSG00000258568, ENSG00000278009, RPL36AL, MGAT2, DNAAF2, RN7SL2, AL627171.1, ENSG00000282885, ARF6, RNU6-189P, MIR6076, ENSG00000214900, ENSG00000289531, RN7SKP193, VCPKMT, SOS2, L2HGDH, DMAC2L, MAP4K5, ATL1,
NIN, PYGL, TRIM9, TMX1, FRMD6, ENSG00000258537, RTRAF, STYX, GNPNAT1, GNPNAT1-DT, DDHD1, DDHD1-DT, AL365295.1, LINC02331, MIR5580, GCH1, SOCS4, WDHD1, LGALS3, DLGAP5, KTN1, KTN1-AS1, TMEM260, AP5M1, EXOC5,
CCDC198, PSMA3, ENSG00000180189, LINC00216, TIMM9, KIAA0586, DAAM1, JKAMP, L3HYPDH, CCDC175, LRRC9, AL133299.1, DHRS7, PPM1A, AL049874.3, SIX1, MNAT1, PRKCH-AS2, HIF1A, ENSG00000258777, SNAPC1, PPP2R5E, ENSG00000261242, ESR2, AL161756.1,
MTHFD1, ENSG00000234911, ZBTB25, ZBTB1, HSPA2, HSPA2-AS1, SPTB, GPX2, RAB15, AL355076.2, MIR4708, FUT8, ENSG00000276116, PALS1, ATP6V1D, EIF2S1, MIR5694, ARG2, VTI1B, LOC107984709, ACTN1, ACTN1-DT, AL391262.1, SLC39A9, ERH,
SRSF5, MED6, MAP3K9-DT, AC004817.3, SIPA1L1, SIPA1L1-AS1, DPF3, ZFYVE1, RBM25, PSEN1, PAPLN, ENSG00000133961, AC005280.1, RIOX1, ACOT2, ENSG00000258524, AC005225.2, LINC02274, COQ6, FAM161B, BBOF1, ENTPD5, LTBP2, FCF1, AREL1,
YLPM1, EIF2B2, ACYP1, ZC2HC1C, NEK9, AL049780.2, FOS, ENSG00000259687, ENSG00000289918, BATF, FLVCR2, TGFB3, IFT43, AF111169.2, ENSG00000243225, IRF2BPL, AC007686.3, LINC02288, LINC02289, CIPC, ENSG00000259164, POMT2, GSTZ1, TMED8, SAMD15,
SPTLC2, ENSG00000258668, ALKBH1, SLIRP, SNW1, SLIRP-OT1, TSHR, ENSG00000284959, AL136040.2, GTF2A1, GTF2A1-AS1, STON2, SEL1L, AL049775.3, HISLA, ENSG00000258826, SPATA7, PTPN21, ENSG00000283627, FOXN3, RN7SKP107, AL137230.1, EFCAB11, ENSG00000259053, NRDE2,
TTC7B-AS2, ENSG00000287663, RPS6KA5, CCDC88C, PPP4R3A, ENSG00000278342, ENSG00000279286, TRIP11, RIN3, LGMN, CHGA, ITPK1, ENSG00000258595, UBR7, GON7, PRIMA1, AL132642.1, OTUB2, SERPINA10, SERPINA6, SERPINA1, ENSG00000289541, SERPINA11, SERPINA12, SERPINA4,
SERPINA5, AL049839.3, SERPINA13P, DICER1, DICER1-AS1, LINC02292, SYNE3, SYNE3-AS1, C14orf132, BDKRB2, ENSG00000258691, ENSG00000259059, PAPOLA, ENSG00000260806, LINC02299, BCL11B, SETD3, MIR151B, ENSG00000258982, YY1, ENSG00000258504, AL157871.6, SLC25A29, SLC25A47, WARS1,
WDR25, ENSG00000258620, LINC00523, AL132711.1, DLK1, MIR654, MIR300, MIR376B, MIR376A2, MIR376A1, PPP2R5C, ENSG00000289049, ENSG00000259088, AL118558.3, ENSG00000289482, HSP90AA1, WDR20, MOK, MIR4309, AMN, CDC42BPB, ENSG00000289207, LBHD2, EXOC3L4, TNFAIP2,
ENSG00000289917, ENSG00000259717, EIF5, ENSG00000291313, TRMT61A, ENSG00000260285, BAG5, COA8, ENSG00000256500, KLC1, PPP1R13B, PPP1R13B-DT, ATP5MJ, TMEM179, LINC02280, MIR4710, INF2, AL583722.4, ADSS1, SIVA1, AL583722.2, AKT1, ZBTB42, VESTAR, CEP170B,
GPR132, PACS2, ENSG00000279495, MTA1, MTA1-DT, CRIP1, ENSG00000257341, TEDC1, ENSG00000254279, IGHV3-73, IGHV4-80, ENSG00000276141, ENSG00000290399, GOLGA6L2, MKRN3, SNRPN, ENSG00000214265, SNURF, UBE3A, MIR4715, LINC02346, LINC00929, ENSG00000271616, ENSG00000291258, LCIIAR,
TJP1, AC022613.2, ULK4P3, ARHGAP11B-DT, ARHGAP11B, LINC02352, ARHGAP11A, ENSG00000262728, ARHGAP11A-SCG5, FMN1, AVEN, KATNBL1, SLC12A6, LPCAT4, AQR, ZNF770, NANOGP8, DPH6, DPH6-DT, LINC01852, TSLIG3B, AC113146.1, LOC105370777, THBS1, FSIP1,
LOC105370941, ENSG00000259409, BUB1B, ANKRD63, INAFM2, IVD, BAHD1, CCDC32, RPUSD2, KNL1, RAD51, RAD51-AS1, RMDN3, GCHFR, RHOV, ENSG00000274798, VPS18, DLL4, OIP5-AS1, OIP5, NUSAP1, NDUFAF1, ITPKA, RPAP1, MGA,
EHD4, PLA2G4E-AS1, PLA2G4D, TMEM87A, GANC, ZNF106, HAUS2, LRRC57, ENSG00000285942, TTBK2, UBR1, TMEM62, CCNDBP1, AC068724.1, LOC124903478, EPB42, MAPDA, LCMT2, TUBGCP4, ZSCAN29, TP53BP1, MAP1A, PDIA3, CATSPER2P1, SERF2,
GOLM2, ENSG00000289277, EIF3J, EIF3J-DT, B2M, PATL2, TRIM69, SORD2P, SORD, SHF, AC051619.8, AFG2B, ENSG00000259354, SLC30A4, ENSG00000179362, LOC105370802, SLC12A1, CTXN2, ENSG00000259235, DUT, DUT-AS1, CEP152, ENSG00000259700, DTWD1, FAM227B,
SLC27A2, RN7SL494P, GABPB1, ENSG00000244879, GABPB1-IT1, TRPM7, LOC128092252, SPPL2A, AP4E1, ENSG00000273674, AC020891.2, DMXL2, SCG3, TMOD3, RNU6-90P, MAPK6, LEO1, ENSG00000259712, AC023906.3, ENSG00000259709, ARPP19, ONECUT1, LOC107983981, ENSG00000280362, RSL24D1,
RAB27A, PIGB, PIGBOS1, CCPG1, PIERCE2, PRTG, NEDD4, TEX9, MNS1, LINC03065, AC025271.3, LIPC, AC084781.1, AC084781.2, MINDY2, MINDY2-DT, ENSG00000259353, ENSG00000259738, SLTM, RNF111, GCNT3, ENSG00000240163, ENSG00000259564, ENSG00000260375, TLN2,
MIR190A, AC087612.1, LACTB, APH1B, USP3-AS1, HERC1, DAPK2-AS1, SNX22, PPIB, CSNK1G1, TRIP4, ZNF609, SPG21, PDCD7, CLPX, ENSG00000279268, IGDCC3, AC011939.2, RAB11A, TIPIN, MAP2K1, LINC01169, SMAD3, SMAD3-AS1, C15orf61,
IQCH-AS1, CALML4, EWSAT1, GLCE, ENSG00000245750, MIR629, TLE3, RNU6-745P, AC026583.1, LINC02204, AC009269.5, KRT8P9, MYO9A, ENSG00000260173, PKM, TMEM202, NEO1, NPTN, CD276, LOXL1, STOML1, PML, AC023300.1, CYP11A1, ENSG00000261821,
AC090826.2, ENSG00000260103, AC012435.3, ARID3B, ENSG00000275527, EDC3, CYP1A1, COX5A, PPCDC, ANP32BP1, AC105137.2, PTPN9, SNUPN, IMP3, AC105020.6, ENSG00000260892, CIMAP1C, ENSG00000246877, LOC101929408, ENSG00000187812, ENSG00000291009, TMEM266, ETFA, SCAPER, ENSG00000278991,
AC090181.2, TSPAN3, HMG20A, PEAK1, LOC105370906, LINGO1-AS1, ENSG00000214646, ENSG00000290666, CIB2, SKIC8, AC090607.5, IREB2, HYKK, RPL18P11, ADAMTS7, MORF4L1, RASGRF1-AS1, ANKRD34C-AS1, ENSG00000288592, ST20-MTHFS, ENSG00000288604, ZFAND6, FAH, ABHD17C, AC023302.1,
MIR549A, MESD, MEX3B, EFL1, SAXO2, UBE2Q2P2, UBE2Q2P6, ENSG00000290946, AP3B2, SNHG21, AC105339.6, C15orf40, ENSG00000260608, ENSG00000288850, UBE2Q2P7, AC136698.1, ENSG00000290688, UBE2Q2P11, ENSG00000259774, UBE2Q2P1, LINC00933, ZSCAN2, ENSG00000176700, ENSG00000291159, WDR73,
NMB, SEC11A, ZNF592, ENSG00000285667, AC012291.2, SLC28A1, ENSG00000286505, PDE8A, ENSG00000259270, ENSG00000291212, KLHL25, MRPS11, MRPL46, DET1, ENSG00000173867, ABHD2, AC013565.3, RNU7-195P, ENSG00000259699, FANCI, MIR9-3HG, AC133637.2, RHCG, TICRR, KIF7,
PLIN1, WDR93, PEX11A, MESP2, ARPIN, ARPIN-AP3S2, SEMA4B, TTLL13, ENSG00000261147, ENSG00000270322, AC091167.5, RN7SL736P, AC103739.1, RN7SL363P, FURIN, MAN2A2, UNC45A, HDDC3, RCCD1, ENSG00000258384, PRC1, VPS33B, VPS33B-DT, AC068831.6, ENSG00000284946,
ENSG00000258665, ENSG00000272298, ENSG00000258527, ENSG00000289200, CHD2, MIR3175, ENSG00000289017, MCTP2, AC012409.1, NR2F2-AS1, NR2F2, ENSG00000251209, AC024651.2, ARRDC4, LINC02251, AC118658.1, ENSG00000261054, TTC23, AC015660.2, MEF2A, LYSMD4, RNU6-181P, LINS1, ASB7, ENSG00000259579,
AC090907.3, CHSY1, SELENOS, ENSG00000289271, LOC124903567, LINC02348, TARS3, DDX11L10, POLR3K, SNRNP25, RHBDF1, HBZP1, FAM234A, MRPL28, PGAP6, RPL23AP5, NME4, DECR2, RAB11FIP3, AL023881.1, ENSG00000230428, MIR3176, ENSG00000261691, PIGQ, NHLRC4,
ENSG00000282907, RAB40C, WFIKKN1, METTL26, MCRIP2, WDR90, ENSG00000228201, STUB1, WDR24, FBXL16, METRN, HAGHL, CCDC78, CIAO3, MSLN, LMF1, ENSG00000260403, ENSG00000259910, UBE2I-AS1, UBE2I, AC120498.9, BAIAP3, UNKL-AS1, UNKL, UQCC4,
ENSG00000279930, CLCN7, JPT2, ENSG00000278987, MAPK8IP3, AL031710.2, MRPS34, EME2, IGFALS, LINC00254, ENSG00000289722, MSRB1, NDUFB10, TBL3, ENSG00000277602, GFER, SYNGR3, AC005606.2, ZNF598, NHERF2, NTHL1, TSC2, PKD1, MIR3180-5, TRAF7,
SNORD60, SNHG19, ENSG00000281010, BRICD5, ECI1, RNPS1, ENSG00000260778, ABCA3, ABCA17P, CCNF, NTN3, TBC1D24, AC106820.4, ATP6V0C, ENSG00000259784, ENSG00000279520, ENSG00000215154, LOC652276, ENSG00000260565, ELOB, AC092117.1, PRSS33, ZG16B, PRSS22, AC003965.2,
LOC101929566, FLYWCH2, PAQR4, AC004233.3, AC004233.1, AC004233.2, TNFRSF12A, CLDN6, MMP25, IL32, AC108134.3, LOC124903629, ZNF213-AS1, ZNF213, ENSG00000228146, AC108134.2, ZNF200, LINC00921, ENSG00000290183, ZNF263, AC025283.2, ZNF174, ZSCAN32, IFT38, DNASE1,
TRAP1, CREBBP, LINC01569, TFAP4, GLIS2, GLIS2-AS1, PAM16, VASN, CORO7-PAM16, CORO7, DNAJA3, AC012676.3, HMOX2, NMRAL1, CDIP1, MGRN1, NUDT16L1, DNAAF8, ANKS3, NAGPA-AS1, ENSG00000260338, METTL22, ABAT, LITAFD, USP7-AS1,
HAPSTR1, AC012178.1, ENSG00000261617, GRIN2A, AC027277.2, NUBP1, ENSG00000289073, CLEC16A, AC007014.2, RMI2, LOC105371083, SNN, ZC3H7A, AC010654.1, AC010333.3, ENSG00000262801, ERCC4, LINC02186, MRTFB, PARN, ABCC6P2, ENSG00000290943, NOMO1, KIAA2013P1, RRN3,
ENSG00000260735, PKD1P6, AC126763.1, MIR3180-4, AC026401.1, NDE1, MARF1, MIR484, ABCC6, AC136624.1, NOMO3, NOMO2, ABCC6P1, AC136618.1, RPS15A, TMC7, COQ7, COQ7-DT, ENSG00000260430, LOC124903658, GPRC5B, ENSG00000263237, ACSM2A, ACSM2B, ACSM1,
THUMPD1, ACSM3, REXO5, ERI2, DCUN1D3, LYRM1, ANKS4B, LOC105371123, CRYM, ABCA15P, ENSG00000283421, METTL9, AC005632.3, OTOA, MOSMO, AC092119.3, EEF2K, POLR3E, SMG1P1, RRN3P3, ENSG00000291060, OTOAP1, HS3ST2, LOC107984851, USP31,
SCNN1G, COG7, LOC124903667, UBFD1, EARS2, NDUFAB1, PLK1, SLC5A11, ARHGAP17, ENSG00000260714, ENSG00000262587, LCMT1P1, AC133552.5, AC109449.1, XPO6, ENSG00000271495, SGF29, AC020765.2, SULT1A2, SULT1A1, ENSG00000288656, ENSG00000289755, ENSG00000289756, PAWRP2, SH2B1,
AC133550.3, SPNS1, ENSG00000261067, ENSG00000291188, AC009093.4, AC009093.6, ENSG00000205534, ENSG00000279583, MIR3680-2, KIF22, MAZ, AC009133.4, MVP, ENSG00000238045, CDIPT, CDIPTOSP, AC120114.2, SEZ6L2, ASPHD1, ENSG00000279789, KCTD13, ENSG00000247735, TMEM219, TAOK2, TLCD3B,
LOC112694756, PPP4C, TBX6, MAPK3, ENSG00000273724, SMG1P5, CD2BP2, ENSG00000260219, TBC1D10B, ZNF48, ZNF771, DCTPP1, ITGAL, AC116348.3, ZNF747, ZNF747-DT, ENSG00000261459, ZNF764, ENSG00000260678, ENSG00000288983, PRR14, SRCAP, SRCAP-AS1, RNF40, CFAP119,
ENSG00000280211, ZNF629, MIR762HG, MIR4519, BCL7C, MIR762, AC135048.2, CTF1, FBXL19, FBXL19-AS1, AC135050.3, KAT8, AC135050.5, PRSS36, FUS, PYCARD, PYCARD-AS1, ZNF843, AC026471.4, ARMC5, TGFB1I1, RUSF1, RUSF1-DT, ENSG00000260472, AC074050.2,
CLUHP3, KRABD5, SHCBP1, VPS35, ORC6, DNAJA2, DNAJA2-DT, NETO2, ENSG00000260281, ABCC12, ABCC11, SIAH1, AC026470.3, ENSG00000260347, N4BP1, ENSG00000289119, ZNF423, RPL34P29, HEATR3, ENSG00000259843, MIR6771, NKD1, NOD2, LINC02168, LINC02128,
AC009166.3, SOD1P2, SALL1, LOC105371256, ENSG00000261047, ENSG00000260057, TOX3, CHD9, RBL2, AKTIP, RPGRIP1L, FTO, RPL31P56, CES1, ENSG00000261439, AC092140.1, AMFR, OGFOD1, NUDT21, MT1A, ENSG00000205361, ENSG00000291095, ENSG00000205360, ENSG00000259923, MT1F,
MT1G, NUP93, NUP93-DT, NLRC5, CPNE2, ENSG00000260148, RSPRY1, PSME3IP1, ARL2BP, CX3CL1, POLR2C, DOK4, ADGRG1, ADGRG3, DRC7, AC018552.2, KIFC3, LOC388282, RNU6-20P, MMP15, CFAP20, ENSG00000260927, CFAP263, AC012325.1, ENSG00000246898,
BEAN1, ENSG00000260851, CMTM3, DYNC1LI2, DYNC1LI2-DT, ENSG00000288854, RRAD, CIAO2B, CES2, CES3, CES4A, CBFB, B3GNT9, TRADD, FBXL8, HSF4, NOL3, E2F4, ENSG00000280163, PLEKHG4, LRRC36, KCTD19, TPPP3, ATP6V0D1, ATP6V0D1-DT,
CARMIL2, CENPT, NRN1L, PSKH1, ENSG00000261884, LCAT, DPEP2, ENSG00000289618, DUS2, DDX28, ENSG00000261864, AC020978.5, PLA2G15, SLC7A6, RNU4-30P, ZFP90, RNU7-42P, HAS3, UTP4, CHTF8, DERPC, ENSG00000260914, NIP7, COG8, TMED6,
ENSG00000259900, TERF2, CYB5B, NFAT5, MIR1538, WWP2, ENSG00000291265, PDPR, AARS1, DDX19B, ENSG00000260537, ST3GAL2, IL34, MTSS2, ENSG00000260156, VAC14, CALB2, ENSG00000261348, ZNF23, ENSG00000247324, ZNF19, TAT, MARVELD3, AC009097.2, RNU6-208P,
AC009097.3, SNORD71, ATXN1L, ENSG00000279592, IST1, ENSG00000289937, HP, HPR, AC009087.1, PMFBP1, AC009075.1, ZFHX3-AS1, LINC01572, ENSG00000279591, ZFHX3, HCCAT5, RNU6-237P, RFWD3, TMPOP2, MLKL, ENSG00000261458, ZNRF1, AC099508.1, AC099508.2, ZFP1,
BCAR1, CFDP1, AC009163.7, TMEM170A, ENSG00000261717, ENSG00000291051, TMEM231, AC025287.2, KARS1, ENSG00000166848, CPHXL, NUDT7, WWOX, AC079414.3, WWOX-AS2, MAF, LINC01229, MAFTRR, DYNLRB2, ENSG00000259867, AC099313.1, ARLNC1, ATMIN, ENSG00000260213, GCSH,
ENSG00000260643, ENSG00000284512, PKD1L2, ENSG00000279021, MIR7854, HSD17B2, MPHOSPH6, ENSG00000261029, MLYCD, OSGIN1, SLC38A8, MBTPS1, ENSG00000260018, KLHL36, USP10, CRISPLD2, AC025280.2, ZDHHC7, LINC02139, GSE1, RNU1-103P, COX4I1, EMC8, AC018695.8, ENSG00000280419,
C16orf95, C16orf95-DT, AC105429.1, ENSG00000260498, AC126696.1, SLC7A5, CA5A, AC138512.1, MIR5189, CYBA, MVD, SNAI3-AS1, SNAI3, PIEZO1, CDT1, LINC00304, SLC22A31, ZNF778, ZNF778-DT, ANKRD11, ANKRD11-AS2, LOC128462377, AC092120.1, ENSG00000287351, RNU6-430P,
ENSG00000197912, CHMP1A, SPATA33, CDK10, LINC02166, MC1R, CENPBD1P, AFG3L1P, DBNDD1, DRC4, URAHP, AC133919.2, ENSG00000277349, SCGB1C2, LIAT1, LOC105371430, GLOD4, MRM3, NXN, TIMM22, ABR, CRK, MYO1C, INPP5K, PITPNA-AS1,
PITPNA, SLC43A2, RN7SL105P, TLCD2, MIR22, WDR81, SERPINF2, RPA1, SMYD4, ENSG00000262445, RTN4RL1, AC006435.1, MNT, PAFAH1B1, ENSG00000272911, CLUH, CCDC92B, RAP1GAP2, ASPA, SPATA22, TRPV3, EMC6, TAX1BP3, ITGAE, NCBP3,
ZZEF1, CYB5D2, ENSG00000263219, ANKFY1, UBE2G1, MYBBP1A, AC118754.2, ARRB2, MED11, AC091153.4, TM4SF5, GLTPD2, ENSG00000280254, ENSG00000230201, CHRNE, RNF167, SLC25A11, SPAG7, AC004771.4, CAMTA2, AC004771.3, ENSG00000262495, ZNF232, ZNF232-AS1, ZNF594,
ZNF594-DT, RABEP1, NUP88, RPAIN, C1QBP, DERL2, MIS12, SMIM48, PIMREG, TEKT1, BCL6B, ASGR2, ENSG00000289977, DLG4, ACADVL, DVL2, PHF23, ELP5, CTDNEP1, YBX2, PLSCR3, NLGN2, TMEM256, ENSG00000262481, TMEM102,
FGF11, ENSG00000272884, CHRNB1, ZBTB4, ENSG00000181222, TNFSF12, TNFSF12-TNFSF13, CD68, MPDU1, MPDU1-AS1, FXR2, SHBG, SAT2, WRAP53, TP53, CYB5D1, NAA38, CHD3, CNTROB, TRAPPC1, AC129492.2, ENSG00000214999, PER1, VAMP2, TMEM107,
ENSG00000266824, MIR4521, ENSG00000271002, AURKB, CTC1, PFAS, RANGRF, KRABD2, AC135178.4, MYH10, USP43, AC118755.2, ARHGAP44, ARHGAP44-AS1, ELAC2, LINC02093, COX10, COX10-DT, AC005224.1, ENSG00000230647, PMP22, LOC124903931, ENSG00000279660, TVP23C, TVP23C-CDRT4,
TRIM16, ZNF286A, ENSG00000255104, ENSG00000227790, ENSG00000290377, ADORA2B, AC002553.1, PIGL, TRPV2, AC093484.2, ENSG00000239203, SNHG29, ENSG00000277108, SNORD49A, RNASEH1P2, ENSG00000225442, PLD6, COPS3, NT5M, MED9, PEMT, AC020558.1, RAI1, DRC3, TOM1L2,
DRG2, ALKBH5, MIEF2, SHMT1, EVPLL, TRIM16L, TVP23B, PRPSAP2, ENSG00000289213, SLC5A10, EPN2, RPS2P46, SLC47A1, ALDH3A2, AC115989.1, ENSG00000262681, AKAP10, RNU6-1057P, ENSG00000233098, CCDC144NL, DHRS7B, TMEM11, TMEM11-DT, ENSG00000289453, LINC02693,
WSB1, MIR4522, NOS2, TMEM97, ENSG00000273171, AC002094.4, ENSG00000279532, AC015917.2, H3P41, FOXN1, ALDOC, BLTP2, PROCA1, TRAF4, AC010761.4, AC010761.5, FLOT2, AC024267.6, PHF12, SEZ6, PIPOX, TAOK1, AC068025.1, MIR4523, TP53I13,
ENSG00000290082, AC104564.4, CORO6, AC104564.2, SSH2, AC023389.1, NSRP1, AC104984.2, hsa-mir-423, MIR423, MIR3184, BLMH, GOSR1, AC011840.4, AC127024.2, AC127024.3, CRLF3, ATAD5, TEFM, AC138207.4, NF1, MIR4733, RN7SL45P, COPRS, LRRC37B,
ENSG00000264300, ENSG00000277511, RHOT1, LNCMB1, C17orf75, ZNF207, MIR632, CDK5R1, AC079336.1, MYO1D, MYO1D-DT, CCT6B, ZNF830, LIG3, RFFL, RAD51D, ENSG00000267321, AP2B1, ENSG00000275688, CCL15, CCL23, LOC101927369, DHRS11, ACACA, TADA2A,
DUSP14, SYNRG, AC243585.2, AC243571.2, DDX52, YWHAEP7, NPEPPSP1, AC006449.1, SRCIN1, MLLT6, AC006449.2, RNA5SP440, CISD3, PCGF2, PIP4K2B, CWC25, MIR4727, RPL23, SNORA21, MIR6779, RDM1P5, CACNB1, FBXL20, AC005288.1, ENSG00000214546,
ERBB2, MIEN1, GSDMB, ORMDL3, GSDMA, PSMD3, CSF3, ENSG00000265799, SNORD124, MIR6884, MED24, THRA, NR1D1, CASC3, RARA, LOC105371773, KRT10-AS1, KRT23, KRTAP3-1, KRTAP2-3, JUP, NT5C3B, DHX58, KCNH4, GHDC,
STAT5B, STAT5A, STAT3, CAVIN1, RNU7-97P, ATP6V0A1, HSD17B1-AS1, COASY, PSMC3IP, AC067852.5, TUBG1, RETREG3, EZH1, WNK4, CNTD1, COA3, BECN1, PSME3, MIR6781, AOC4P, G6PC1, AARSD1, PTGES3L-AARSD1, RUNDC1, PTGES3L,
RPL27, VAT1, RND2, BRCA1, NBR2, NBR1, ENSG00000267002, ENSG00000267340, ENSG00000279602, ARL4D, ETV4, DUSP3, CD300LG, FAM215A, ENSG00000267166, AC007993.2, PPY, LSM12, ATXN7L3, ATXN7L3-AS1, RUNDC3A, SLC25A39, LOC124904009, GPATCH8, CCDC43,
ENSG00000279879, DBF4B, GFAP, KIF18B, ENSG00000267334, NMT1, AC015936.2, DCAKD, MIR6784, ACBD4, HEXIM2, ENSG00000224505, HEXIM2-AS2, PLEKHM1, ENSG00000264070, ENSG00000280022, CRHR1, MAPT, ENSG00000264589, MAPT-IT1, ENSG00000291018, ENSG00000289729, WNT3, CDC27, ITGB3,
ENSG00000259753, EFCAB13, ENSG00000263293, NPEPPS, KPNB1, KPNB1-DT, TBKBP1, SCRN2, AC018521.3, SP2, ENSG00000264920, PNPO, ENSG00000234494, ENSG00000263798, PRR15L, COPZ2, MIR152, NFE2L1, NFE2L1-DT, AC004477.3, SKAP1-AS2, HOXB5, AC091179.1, TTLL6, CALCOCO2,
SNF8, ENSG00000289021, ENSG00000251461, B4GALNT2, AC091180.5, AC006487.2, SPOP, SLC35B1, AC015795.1, FAM117A, KAT7, AC027801.1, ENSG00000249176, DLX4, ENSG00000250282, SAMD14, H1-9P, COL1A1, LRRC59, AC021491.4, LOC105371824, SPATA20, CACNA1G, ABCC3, ANKRD40,
ANKRD40CL, AC091062.1, TOB1, TOB1-AS1, AC005920.4, AC005920.1, AC005920.3, NME2, CA10, COX11, STXBP4, AC015912.1, AC004584.1, SCPEP1, AKAP1, AKAP1-DT, AC007114.2, MSI2, ENSG00000286732, ENSG00000280028, MSI2-AS1, MRPS23, CUEDC1, VEZF1, ENSG00000280233,
AC015813.1, MKS1, LPO, LOC105371841, MTMR4, SEPTIN4, LOC124904154, MIR301A, GDPD1, MIR4729, TUBD1, RPS6KB1, RNFT1, RNFT1-DT, AC025048.1, CHCT1, ENSG00000213228, PPM1D, BCAS3, AC005746.3, TBX2, AC005746.2, ENSG00000267280, BRIP1, TLK2,
TANC2, AC005972.3, AC005828.4, KCNH6, DCAF7, ENSG00000288894, MAP3K3, STRADA, CCDC47, DDX42, PSMC5, FTSJ3, SMARCD2, TCAM1P, GH1, SNORD104, SNHG25, SNORA50C, ENSG00000281311, TEX2, PECAM1, ENSG00000256826, POLG2, DDX5, CEP95,
SMURF2, ENSG00000272400, CEP112, PRKCA, NOL11, BPTF, C17orf58, KPNA2, ENSG00000266117, ENSG00000237854, LOC124904048, ENSG00000291214, AMZ2, AC005332.1, AC007780.1, FAM20A, ABCA6, PRO1804, MAP2K6, ENSG00000267653, SOX9, SOX9-AS1, ENSG00000227036, ENSG00000266501, COG1,
AC097641.2, CPSF4L, GPRC5C, LOC107985074, RAB37, NAT9, SLC38A12, FDXR, USH1G, OTOP2, HID1, ATP5PD, KCTD2, SLC16A5, NT5C, ENSG00000279035, MRPS7, GGA3, SLC25A19, MYO15B, SMIM5, ERLN, AC087749.2, GALK1, WBP2,
AC087289.5, MRPL38, CDK3, EVPL, RNF157-AS1, FOXJ1, ENSG00000267518, SPHK1, CYGB, AC015802.5, SNHG16, AC015802.4, AC015802.1, LOC122455342, ST6GALNAC2, ENSG00000267084, LOC105274304, MXRA7, JMJD6, METTL23, SEC14L1, SNHG20, SCARNA16, MIR6516, SEPTIN9,
AC111182.2, LINC01987, TMC6, SYNGR2, TK1, AFMID, ENSG00000283914, SOCS3, SOCS3-DT, PGS1, LOC124900399, SCAT1, CYTH1, TIMP2, LGALS3BP, CANT1, C1QTNF1, C1QTNF1-AS1, ENPP7, CBX2, ENSG00000262772, AC100791.1, LINC01979, AC116025.2, LOC124904072,
ENSG00000289689, SLC26A11, SGSH, RNF213, ENDOV, RNF213-AS1, RPTOR, ENSG00000289764, CHMP6, AC127496.2, BAIAP2, MIR1250, LMTK1, PVALEF, TEPSIN, NDUFAF8, ENSG00000185168, LINC03048, MIR4740, ACTG1, AC139149.1, PDE6G, HGS, ARL16, SLC25A10,
GCGR, MCRIP1, P4HB, ARHGDIA, ANAPC11, PCYT2, MAFG, MILIP, ENSG00000263585, RAC3, DCXR, DCXR-DT, GPS1, RFNG, DUS1L, AC132872.2, SLC16A3, MIR6787, CSNK1D, ENSG00000287737, CD7, NARF, NARF-AS2, ENSG00000279744, FOXK2,
ENSG00000263063, FN3KRP, FN3K, QTGAL, IL9RP4, THOC1, ENSG00000263884, CLUL1, AP001178.3, ENSG00000176912, ENOSF1, YES1, ENSG00000266575, MYL12B, MYL12-AS1, AP001025.1, TGIF1, ENSG00000262001, DLGAP1-AS6, AP002478.2, MIR3976HG, MIR4317, PTPRM, LOC124904242, MTCL1,
GACAT2, NDUFV2, ANKRD12, NDUFV2-AS1, RALBP1, AP005432.2, ENSG00000266891, VAPA, NAPG, AP005120.1, GNAL, CHMP1B, ENSG00000266955, ANKRD62, LOC100533852, ENSG00000289550, TUBB6, PRELID3A, SPIRE1, CEP76, PSMG2, AP005482.2, PTPN2, CEP192, ENSG00000266969,
ENSG00000267656, ENSG00000267239, LDLRAD4, AP005131.4, MC5R, ZNF519, RNU6-316P, ENSG00000283294, AP006261.1, ROCK1, ABHD3, MIB1, ENSG00000265758, GATA6, GATA6-AS1, RBBP8, AC090912.1, MIR4741, CABLES1, AC011731.1, RIOK3, RMC1, LINC02958, TTC39C, TTC39C-AS1,
SS18, AC007996.1, KCTD1, AC090206.1, CDH2, DSC2, ENSG00000265888, DSG2, AC021549.1, TTR, DSG2-AS1, B4GALT6, AC017100.1, TRAPPC8, AC009831.1, RNF125, ENSG00000263917, LOC112268208, GAREM1, ENSG00000228835, RPS27P28, DTNA, ENSG00000289867, AC015967.1, ZSCAN30,
ZNF271P, AC011815.1, ZNF24, ZNF396, INO80C, ENSG00000267140, ENSG00000289891, AC090229.1, RPRD1A, MOCOS, COSMOC, TPGS2, KIAA1328, LINC01902, PIK3C3, LINC00907, SETBP1, SETBP1-DT, ENSG00000286583, CTIF, SMAD7, DYM, ACAA2, SCARNA17, ENSG00000252139,
ENSG00000267322, ENSG00000266997, MYO5B, MBD1, CXXC1, SKA1, MRO, ELAC1, ENSG00000267699, SMAD4, ENSG00000289868, CCDC68, TXNL1, WDR7, FECH, NARS1, ATP8B1-AS1, AC027097.2, LMAN1, PIGN, RELCH, AC064801.1, ZCCHC2, PHLPP1, VPS4B,
LINC01924, ENSG00000279221, SOCS6, LINC01909, ENSG00000288828, CBLN2, CNDP2, AC015819.2, PTGR3, ZNF516, ZNF516-DT, ENSG00000266256, MBP, ATP9B, AC021594.2, HSBP1L1, TXNL4A, RBFA, AC090360.1, ADNP2, PARD6G-AS1, PLPP2, MIER2, SHC2, TPGS1,
ENSG00000266933, CDC34, BSG, ENSG00000267036, PALM, ENSG00000267530, LOC101928450, PTBP1, PRTN3, ELANE, ARID3A, TMEM259, RNU6-2, ARHGAP45, POLR2E, GPX4, SBNO2, ENSG00000267736, STK11, CBARP, ENSG00000267778, MIDN, ENSG00000288704, CIRBP, FAM174C,
PWWP3A, ENSG00000279488, AC005329.2, NDUFS7, GAMT, DAZAP1, RPS15, MBD3, UQCR11, ENSG00000267059, ATP8B3, REXO1, ADAT3, SCAMP4, MIR4321, PEAK3, AC005258.2, SPPL2B, LSM7, LMNB2, LINC01775, MIR7850, AC092068.1, AC092068.3, SGTA,
ZNF554, ZNF57, AC119403.1, ENSG00000288906, TLE6, TLE5, NFIC, FZR1, TJP3, MRPL54, DAPK3, PIAS4, AC016586.1, ZBTB7A, MAP2K2, CREB3L3, EBI3, TMIGD2, STAP2, MPND, SH3GL1, CHAF1A, HDGFL2, AC011498.1, PLIN4,
PLIN5, TIPE1, DPP9, FEM1A, AC005523.1, ENSG00000290068, TICAM1, PLIN3, UHRF1, PTPRS, DUS3L, FUT6, LOC101928844, FUT5, CAPS, AC104532.2, RFX2, ENSG00000284490, MLLT1, ALKBH7, CRB3, DENND1C, C3, TRIP10, GPR108,
INSR, PEX11G, ZNF358, MCOLN1, CAMSAP3, PRR36, LRRC8E, MAP2K7, AC010336.1, AC010336.2, TIMM44, AC010336.8, FBN3, CERS4, CD320, ENSG00000167774, RPS28, NDUFA7, KANK3, MARCHF2, ZNF414, ENSG00000267986, NFILZ, ZNF559, ZNF559-ZNF177,
ZNF266, ENSG00000287275, ZNF121, ZNF561-AS1, ZNF562, FBXL12, UBL5, PIN1, PIN1-DT, C3P1, SHFL, AC020931.1, DNMT1, MIR4322, S1PR2, MRPL4, AC011511.3, ICAM1, ICAM4, ICAM3, RAVER1, CDC37, MIR1181, PDE4A, SLC44A2,
ILF3, ILF3-DT, QTRT1, TMED1, C19orf38, HIKESHIP2, CARM1, LDLR, MIR6886, ENSG00000267082, ANGPTL8, ENSG00000267174, RAB3D, CCDC159, TMEM205, RGL3, ECSIT, ACP5, ZNF627, ZNF833P, ENSG00000289985, ZNF823, ZNF441, ZNF491, AC008543.5,
ZNF440, ZNF439, ZNF69, ZNF433, ZNF433-AS1, ENSG00000257355, ZNF878, ZNF844, ENSG00000214189, ENSG00000290812, ZNF44, ZNF442, ZNF799, ENSG00000268744, ZNF443, ENSG00000268870, ENSG00000269693, MAN2B1, WDR83, WDR83OS, ENSG00000269590, DHPS, ENSG00000285589, FBXW9, TNPO2,
GET3, HOOK2, AC018761.3, AC018761.2, PRDX2, THSD8, DNASE2, AC020934.2, GCDH, RAD23A, LYL1, TRMT1, NACC1, YJU2B, MRI1, C19orf53, AC008686.1, ENSG00000267519, DCAF15, RFX1, AC022098.4, IL27RA, AC022098.2, PALM3, MISP3,
C19orf67, PRKACA, SMIM46, LOC124904642, ENSG00000266913, HACL2, BRD4, AKAP8L, WIZ, PGLYRP2, ENSG00000269516, CYP4F3, CYP4F12, CYP4F36P, CYP4F2, CYP4F11, TPM4, ENSG00000267517, HSH2D, FAM32A, EPS15L1, ENSG00000289330, C19orf44, CALR3, SLC35E1,
LOC105372295, MED26, ENSG00000141979, TMEM38A, SIN3B, AC020908.3, OCEL1, ENSG00000269095, BABAM1, ENSG00000269307, ANKLE1, MRPL34, AC010319.5, SLC27A1, MAP1S, RPL18A, ARRDC2, ENSG00000279172, ENSG00000273654, IL12RB1, MAST3, IFI30, MPV17L2, PDE4C, IQCN,
MIR3188, RN7SL513P, PGPEP1, GDF15, LRRC25, SSBP4, ISYNA1, ELL, KXD1, UBA52, REX1BD, CRTC1, UPF1, HOMER3, ENSG00000269019, SUGP2, ARMC6, SLC25A42, ENSG00000288837, TMEM161A, ENSG00000213999, NR2C2AP, TM6SF2, ENSG00000267629, SUGP1
